Organism: Homo sapiens
Source: Harmonizome dataset Pathway Commons Protein-Protein Interactions
Set type: interacting protein
Association: protein-protein associations from low-throughput or high-throughput protein-protein interaction data
Measurement: association by data aggregation

Genes (14):
SNAP29, VAMP8, GRK5, VAMP3, STX3, AVP, VAMP1, SNAP25, UBC, VAMP2, OXT, GPRASP1, ARRB2, SNAP23

Gene set: OXTR
oxytocin receptor. The protein encoded by this gene belongs to the G-protein coupled receptor family and acts as a receptor for oxytocin. Its activity is mediated by G proteins which activate a phosphatidylinositol-calcium second messenger system. The oxytocin-oxytocin receptor system plays an important role in the uterus during parturition. [provided by RefSeq, Jul 2008] (NCBI Entrez Gene Database, 5021)
Link: http://www.ncbi.nlm.nih.gov/gene/5021
